Organism: Candida albicans SC5314
Source: Gene Ontology annotations
Aspect: biological process
Evidence codes: IBA biological aspect of ancestor

Genes annotated directly (2):
- CAALFM_CR06450WA (polynucleotide 5'-hydroxyl-kinase): involved in, IBA
- RPL37B (60S ribosomal protein eL37): involved in, IBA

GO term: cleavage in ITS2 between 5.8S rRNA and LSU-rRNA of tricistronic rRNA transcript (SSU-rRNA, 5.8S rRNA, LSU-rRNA)
Endonucleolytic cleavage within ITS2 between the 5.8S rRNA and the LSU-rRNA of an rRNA molecule originally produced as a tricistronic rRNA transcript that contained the Small SubUnit (SSU) rRNA, the 5.8S rRNA, and the Large SubUnit (LSU) rRNA, in that order, from 5' to 3' along the primary transcript.
Identifier: GO:0000448
Synonyms: cleavage in ITS2 of tricistronic rRNA transcript to separate 5.8S and LSU rRNAs (SSU-rRNA, 5.8S rRNA, LSU-rRNA)
Parent terms: is a endonucleolytic cleavage of tricistronic rRNA transcript (SSU-rRNA, 5.8S rRNA, LSU-rRNA); part of maturation of LSU-rRNA from tricistronic rRNA transcript (SSU-rRNA, 5.8S rRNA, LSU-rRNA); part of maturation of 5.8S rRNA from tricistronic rRNA transcript (SSU-rRNA, 5.8S rRNA, LSU-rRNA)
